familial hyperinsulinemic hypoglycemia 6
Caenorhabditis elegans, Alliance of Genome Resources disease annotations

A hyperinsulinemic hypoglycemia characterized by autosomal dominant inheritance of excessive insulin secretion, asymptomatic hyperammonemia and episodes of hypoglycemia induced by fasting or protein rich meals that has material basis in mutation in the GLUD1 gene on chromosome 10q23.3.

Identifier: DOID:0070217
Synonyms: GLUD1-RELATED CONDITION; HHF6; HI/HA syndrome; hyperinsulinism-hyperammonemia syndrome
Parent terms: is a autosomal dominant disease; is a hyperinsulinemic hypoglycemia
Evidence codes: IEA electronic annotation

Associated genes (1):
- gdh-1 (Glutamate dehydrogenase): implicated via orthology, IEA based on GLUD1 (Hsa)
